Exertional Myalgia, Muscle Stiffness and Myoglobinuria
Rattus norvegicus, Rat Genome Database disease ontology annotations

Identifier: DOID:9002833
Parent terms: is a myoglobinuria; is a Myalgia
Evidence codes: ISO sequence orthology

Genes annotated directly (1):
- Dmd (dystrophin): ISO from ClinVar PMID:19367636
